Organism: Homo sapiens
Source: miEAA, miRWalk GO mature

microRNAs (11):
hsa-miR-375-3p, hsa-miR-17-5p, hsa-miR-21-5p, hsa-miR-181c-5p, hsa-miR-33a-5p, hsa-miR-100-5p, hsa-let-7b-5p, hsa-miR-340-5p, hsa-miR-128-3p, hsa-miR-484, hsa-miR-181a-5p

microRNA set: GO0019209 kinase activator activity
